NIPECOTIC ACID
Homo sapiens, Probes & Drugs

Targets (9):
- ABAT (4-aminobutyrate aminotransferase): inhibitor
- ADORA3 (adenosine A3 receptor): inhibitor
- LMNA (lamin A/C): biochemical pActivity 4.85
- MTCA1: biochemical pActivity 5.31
- MTCA2: biochemical pActivity 5.28
- SLC6A1 (solute carrier family 6 member 1): biochemical pActivity 5.22
- SLC6A11 (solute carrier family 6 member 11): biochemical pActivity 5.22
- SLC6A12 (solute carrier family 6 member 12): biochemical pActivity 5.22
- SLC6A13 (solute carrier family 6 member 13): biochemical pActivity 5.22
